# ZNF80 (zinc finger protein 80)

Organism: Homo sapiens
Source: ChEA3 tissue library, breast
Content: genes co-expressed with the factor in samples of this tissue

Co-expressed genes (300):
PLCE1P1, TCP10L2, WFDC1, RP11-655M14.14, AC139712.2, FAM90A25P, OR2F2, OR4K1, PHB1P17, ZNF123P, CTC-457E21.7, OR52B3P, RP11-572H4.1, RP11-63E5.1, ASS1P11, MTCO1P49, SIGLECL1, RP11-48B3.2, RP11-413E6.2, MTND2P7, CICP8, CTD-2057J6.1, AC073143.1, GAL3ST3, COPS5P1,
CLDND2, RP11-678D18.1, RP11-577N1.2, NENFP1, RP11-12D5.2, RP11-622C24.1, RP11-80I15.1, RP11-14C10.2, RP11-434J24.2, JKAMPP1, RP11-83M16.1, HNRNPABP1, TRPC5, RPS6P12, AF241726.2, FAM90A8, RP3-380C13.2, ARL13A, RP3-378P9.1, RP11-79L9.2, OR4A11P, CTD-2355J17.2, RP11-170N16.1, AC006133.7, POU3F4,
IGHVII-65-1, LDLRAD1, RP11-540B6.2, RP11-123C5.5, RP11-366M4.17, RPL35AP, RHOXF2B, SOD1P2, ITK, LLNLR-271C9.1, RP11-114M5.3, TEX38, RP11-748L13.2, RP11-598O8.1, ALPG, VSIG8, RP11-19P22.7, AVPR1B, ACTRT2, SLC39A2, GAS2L1P2, OR10S1, CH507-236L23.4, RP3-378P9.2, NPHS2,
PRSS54, KCNJ13, RP11-107P7.1, EIF4A2P5, ARIH2, NPRL2, RSL24D1P5, RPL23AP34, PYHIN5P, FAM47DP, OR55B1P, IGKV2D-19, DNAJB5, TCP10L, ST13P12, RP11-435I3.1, SETP6, SETP20, PRDX3P1, RP4-663N10.2, RP11-435F13.2, SLC22A24, CTC-360J11.4, RP11-11M20.2, RP11-823P9.3,
ST13P10, AZGP1P2, TTC16, CDC42P4, EPO, TRAV17, RPL7P46, AC127383.1, TATDN2, U82671.8, TEX13C, OR5W2, RP11-597A11.4, OR1D2, SLC5A9, RP11-308D16.1, CH25H, SMTNL2, C16orf46, KRTAP5-6, NOA1, RP11-1O7.1, AC096579.13, KRT82, RP11-476I15.6,
RPS8P3, RP11-66C24.1, RPL12P8, SNX29P1, RPL35AP3, AC005229.7, TCEA1P1, ZNF575, OPN1MW, OLIG2, CINP, CFAP73, RP11-180P8.5, PSMA2P1, RPL21P6, OR56A5, RP11-456J20.2, NPIPA5, RP11-640I15.2, CTC-303L1.1, RP11-218D6.3, IGHVII-49-1, FOXD4L3, KB-1683C8.1, STX8,
RP11-39H3.1, RP11-114M5.1, MRPS36P5, KATNBL1P4, ZNF965P, OR1J4, DPRXP4, OR10A6, PTPRH, FP325331.1, ACOXL, GAPDHP15, GXYLT1P1, PPP1R2P6, SV2C, PARP12, CYCSP20, RPL31P41, TBX20, ARID3C, RP11-142L1.3, MRPL2P1, AC008427.2, DIS3L2P1, NF1P9,
FAM90A28P, EMC9, OR5G5P, RP11-160C18.2, FUT2BP, RP11-548K12.5, ZSWIM5P2, CHD5, RP11-486A14.1, OR13D3P, TRBV9, AXDND1, CNTN2, RP11-347H15.5, CTC-471J1.10, AC018463.5, PRAMEF34P, TTC29, CCNY, SLITRK1, DIRC3, MS4A4E, HOXD3, BMS1P16, EEF1GP5,
GH2, RP11-757O6.7, HUNK, IGKV1D-17, TMEM239, RP11-690C23.3, MARK2P10, MRPL2, ZIK1, STYXL2, KIAA2012, RP11-440I14.4, RP11-93O14.1, RPL7L1P13, RP11-690C23.5, OR4C7P, DRGX, TCEAL7, RP11-120J4.1, RP11-269M20.1, SYNE1, KCNIP3, OR5H3P, SLAMF7, TRIM21,
PLCZ1, RP1-161C16.1, FBXL9P, BUB3P1, CTBP2P1, HIGD1B, RP11-490K7.4, GAPDHP14, URGCP-MRPS24, FMO11P, RP11-114H7.2, CYP2W1, KRABD2, NFX1, WBP11P1, RP3-403A15.5, IL36B, RPLP1P6, MAP6, CTC-235G5.2, TIGD6, CNPY1, RP11-58A17.2, UBE2MP1, ANKLE1,
FAM90A20, AC002519.6, RPS6P25, THSD7A, HCK, RP11-114H24.2, TOMM22, RP11-501C14.7, RPL7AP7, RPEP1, RP11-206F17.2, RP11-240B13.2, RP11-8J23.1, LGALS9DP, AC005336.5, CLEC20A, FIRRM, RP11-357G3.2, AC104306.1, SLC9B1P1, RPL5P9, FRG2, PRDX4P1, RP11-536C10.10, ENPP7P1,
FFAR1, ABCB11, RP1-202I21.3, CDRT15L2, CHCHD3P1, RP1-8B22.2, AP000949.1, GOLGA2P9, AC097711.1, ADAMTS7P3, OR5W1P, NUP210P2, CTD-3233P19.7, PTPRO, KRTAP10-4, MTND1P6, DGKB, CCL3P1, RP11-958J22.2, DLEC1P1, RPL35P5, BACC1, PTPN7, EXD1, TNFSF12-TNFSF13
